Organism: Saccharomyces cerevisiae S288C
Source: Gene Ontology annotations
Aspect: molecular function
Evidence codes: EXP inferred from experiment; IBA biological aspect of ancestor; IDA direct assay; IEA electronic annotation

Genes annotated directly (1):
- HNT3: enables, IDA PMID:16964241; EXP PMID:24362567; IEA; IBA

Shown not to apply (4):
- HNT2 (bis(5'-adenosyl)-triphosphatase): enables, IDA PMID:16964241
- HNT1 (adenosine 5'-monophosphoramidase): enables, IDA PMID:16964241
- APA1 (bifunctional AP-4-A phosphorylase/ADP sulfurylase): enables, IDA PMID:16964241
- APA2 (bifunctional AP-4-A phosphorylase/ADP sulfurylase): enables, IDA PMID:16964241

GO term: DNA 5'-adenosine monophosphate hydrolase activity
Catalysis of the reactions: a 5'-end adenosine-5'-diphospho-5'-2'-deoxyribonucleoside-DNA + H2O = a 5'-end 5'-phospho-2'-deoxyribonucleoside-DNA + AMP + 2 H+; and: a 5'-end adenosine-5'-diphospho-5'-ribonucleoside-2'-deoxyribonucleotide-DNA + H2O = a 5'-end 5'-phospho-ribonucleoside-2'-deoxyribonucleotide-DNA + AMP + 2 H+. Nucleophilic release of a covalently linked adenylate residue from a DNA strand, leaving a 5' phosphate terminus.
Identifier: GO:0033699
Synonyms: DNA 5'-adenylate hydrolase activity
Parent terms: is a pyrophosphatase activity
